Organism: Saccharomyces cerevisiae S288C
Source: Gene Ontology annotations
Aspect: biological process
Evidence codes: HMP high-throughput mutant phenotype; IEA electronic annotation; IGI genetic interaction; IMP mutant phenotype

Genes annotated directly (28):
- FKS1 (1,3-beta-D-glucan synthase): involved in, IMP PMID:17302939
- GPA2 (guanine nucleotide-binding protein subunit alpha): involved in, HMP PMID:12089449
- HXK2 (hexokinase 2): involved in, HMP PMID:12089449
- JJJ1 (Jjj1p): involved in, HMP PMID:12089449
- KAP122 (Kap122p): involved in, HMP PMID:12089449
- LGE1 (Lge1p): involved in, HMP PMID:12089449
- PHO5 (acid phosphatase PHO5): involved in, HMP PMID:12089449
- PIH1 (Pih1p): involved in, HMP PMID:12089449
- PTK2 (protein kinase PTK2): involved in, HMP PMID:12089449
- RHO1 (Rho family GTPase RHO1): involved in, IMP PMID:17302939
- RPA14 (DNA-directed RNA polymerase I subunit RPA14): involved in, HMP PMID:12089449
- RPA49 (DNA-directed RNA polymerase I subunit RPA49): involved in, HMP PMID:12089449
- SCH9 (serine/threonine protein kinase SCH9): involved in, HMP PMID:12089449
- SFP1 (zinc-coordinating transcription factor SFP1): involved in, IMP PMID:15466158; IMP PMID:15806610
- SKN7 (kinase-regulated stress-responsive transcription factor SKN7): involved in, IMP PMID:17302939
- SKY1 (serine/threonine protein kinase SKY1): involved in, HMP PMID:12089449
- SLT2 (mitogen-activated serine/threonine-protein kinase SLT2): involved in, IMP PMID:17302939
- SSF1 (rRNA-binding ribosome biosynthesis protein): involved in, HMP PMID:12089449
- SWE1 (tyrosine protein kinase SWE1): involved in, HMP PMID:12089449
- TOM1 (E3 ubiquitin-protein ligase TOM1): involved in, HMP PMID:12089449
- TVS1 (Tvs1p): involved in, HMP PMID:12089449
- VPS51 (Vps51p): involved in, HMP PMID:12089449
- WHI3 (mRNA-binding protein WHI3): involved in, HMP PMID:12089449; IEA
- WHI4 (Whi4p): involved in, IGI with WHI3 PMID:11290704; IEA
- WHI5 (transcriptional repressor WHI5): involved in, HMP PMID:12089449
- YGR064W: involved in, HMP PMID:12089449
- YGR111W (uncharacterized protein): involved in, HMP PMID:12089449
- YNL226W: involved in, HMP PMID:12089449

GO term: regulation of cell size
Any process that modulates the size of a cell.
Identifier: GO:0008361
Synonyms: cell size control
Parent terms: is a regulation of cellular component size
Child terms with annotated genes: positive regulation of cell size (1)
